# Nfxl1

Organism: Mus musculus
Source: miEAA, miRTarBase mature

microRNAs (2):
mmu-miR-324-3p mmu-let-7b-5p
